Organism: Gallus gallus
Source: Gene Ontology annotations
Aspect: cellular component
Evidence codes: IBA biological aspect of ancestor; IEA electronic annotation; ISS sequence or structural similarity

Genes annotated directly (6):
- SUDS3 (SDS3 homolog, SIN3A corepressor complex component): part of, IBA; IEA
- SIN3A (SIN3 transcription regulator family member A): part of, IBA; IEA
- HDAC1 (histone deacetylase 1): part of, IEA
- HDAC2 (histone deacetylase 2): part of, IEA
- PHF12 (PHD finger protein 12): part of, IBA; IEA
- FAM60A (family with sequence similarity 60 member A): part of, IBA; IEA; ISS

Genes annotated directly: part of, IBA (4):
BRMS1L, ING1, SAP130, SIN3B

GO term: Sin3-type complex
Any of a number of evolutionarily conserved histone deacetylase complexes (HDACs) containing a core consisting of a paired amphipathic helix motif protein (e.g. Sin3p in S. cerevisiae, Pst1 in S. pombe or Sin3A in mammals) at least one class I histone deacetylase (e.g. Rpd3p in S. cerevisiae, Clr6 in S. pombe, or HDAC1 and HDAC2 in mammals), and at least one WD40 repeat protein (e.g. Ume1p in S. cerevisiae, Prw1 in S. pombe, or RbAp46 and RbAp48 in mammals). These complexes also contain a variable number of other proteins that direct histone binding, DNA binding, or add other functionality to the complex.
Identifier: GO:0070822
Parent terms: is a histone deacetylase complex; part of nuclear chromosome; part of chromatin
